microRNA set: positive regulation of embryonic development
Species: Mus musculus
Database: miEAA, miRPathDB GO Biological process mature

microRNAs (2):
- mmu-miR-503-5p
- mmu-miR-664-3p
